Gene set: Decreased Exploration In New Environment MP:0001417
Species: Mus musculus
Database: Enrichr library MGI Mammalian Phenotype Level 4 2024
Set type: genes associated with a phenotype
Resource: http://www.informatics.jax.org/

Genes (418):
Plau, Usp29, Cdh2, Ppp2r5c, Rbbp4, Msi2, Slc17a5, Nae1, Ppl, Cecr2, Chst5, Mfng, Bach2, Abhd4, Sh3rf1, Maz, Auts2, Adra1b, Tpgs2, Wee2, Mras, Cacna2d1, Jak3, Cnr1, Crip3,
Syk, Plcb4, Crx, Actl6a, Zbed4, Trh, Rtn4r, Adora2a, Ctbp2, Sez6l, Igf2bp1, Foxp2, Fuca1, Cav1, Arx, Cyp7a1, Nphp1, Kcnq2, Pex19, Ppt1, Aqp1, Mmaa, Ube3c, Elovl6, Gabra2,
Arl2bp, Slc25a15, Arhgef9, Stim1, Kdm3b, Poc5, Sack1h, Pcdha2, Spart, Cers5, Camkv, Chchd10, Dnajb3, Ehmt1, Npc1, Sema3f, Hecw1, Nr2e1, Minar2, Zc2hc1a, Hif1an, Chp2, Slc9a1, Grin2a, Gnao1,
Slitrk4, Cdk8, Uqcrc1, Tox2, Plat, Mllt6, Mgat1, Kif1b, CYP21A1P, Kcnd3, Bccip, Prdm5, P2rx2, Trf, Retreg1, Rtraf, Ube3a, Dlat, Fzd1, Mettl14, Hdc, Lep, Il17ra, Vamp4, Phf6,
Sox21, Adk, Isca1, Acot1, Cyp27b1, Rab3gap1, Setd2, Mapk8ip2, Slc5a5, Mrps12, Map1b, Pank2, Gstm3, Dcaf11, Zfp451, L2hgdh, Atp6v0b, Rassf10, Cartpt, Relch, Camk2a, Gria1, Syt9, Champ1, Rasa3,
Slc17a8, Cbarp, Npy, Fndc3a, Susd4, Ercc2, P2rx5, Zbtb48, Iqgap1, Nrsn1, Med25, Il2ra, Gsk3b, Colec10, Eno2, Pkn2, C8a, Baz1a, Tox3, Cct3, Ncam2, Atp1a3, Hdac1, Fgd3, Tenm1,
Sp4, Tmem132b, Npy1r, Dnmt3a, Rapgef2, Hipk2, Bltp2, Cdc27, Rab3ip, Atn1, F2, Crybg1, Grm8, Gtf2i, Mboat2, Gigyf2, Art1, Lrrn1, Clcn1, Parp4, Cox7a2l, Elovl4, Gria2, Clptm1l, Tent5a,
Gsk3a, Ccdc9b, Dguok, Pitx3, Rps20, Man2b1, Cnrip1, App, Atp1a1, Prdm12, Slitrk2, Kcnj11, Enpp1, Sstr2, Gria4, Zyg11b, Radil, Acsm1, Tyw1, Tg, Serpini1, Cdh18, Trappc9, Sppl3, Foxred2,
Cerkl, Svbp, Cyb561, Ino80, Rnf135, Atp8b1, Gars1, Cyp19a1, Shank1, Hgsnat, Prg4, Pebp1, Krt8, Bace1, Lrrtm1, Trarg1, Chst14, Fer, Prkn, Rnf44, Rgs7, Sptb, Nhs, Atxn1, Gbx1,
Hipk4, Cited4, Bok, Disc1, Prkag2, Armcx1, Ptms, Cx3cl1, Txlna, Rnf187, Sgsh, Clptm1, Ctsa, Hormad2, Csnk2a2, Slc2a5, Ubn2, Epdr1, Zfyve19, Carmil3, Cdk5rap3, Cct5, Dcaf12, Tiam1, Areg,
Ccnt1, Crocc, Adnp2, Rnf10, Arid1b, Lbr, D630045J12Rik, Aspa, Sypl1, Zfhx4, Plaur, Ckb, Sorbs2, Cadps2, Eftud2, CKMT1A, Tdp1, Dnal4, Notch3, Hcn1, Kcnj10, Ppie, Tm4sf20, Mbd5, Slc46a3,
Dhx16, Mgst2, Cabp1, Cfap418, Mapk11, Chn1, Dapl1, Sun2, C2cd2l, Lepr, Nxn, Rfxank, Drd4, Apoe, Maged1, Htr4, Parp8, Gad2, Shank3, Hexb, Adipor1, Slc8b1, Prkaa2, Lifr, Trmt1l,
Aspscr1, Itch, Ablim3, Nectin4, Dtnbp1, Cplx2, Kcnt1, Adh5, Bmp10, Nars2, Hmga2, Pfdn1, Ralgapa1, Dnajc5b, Cdk12, C21ORF91, Ipo8, Dlgap4, Wfs1, Pde10a, Pspc1, Ap4e1, Dync1li1, Rufy4, Sh3gl2,
Hprt1, Chrd, Zdhhc8, Fam161a, Upf3a, Esr2, Als2, Bnc2, Lin28b, Bbs4, Ppfia4, Thra, Zgrf1, Pah, Stard10, Nav2, Atxn3, Cth, Tph2, Kifc1, Tpo, Bdnf, Elmod2, Cd5l, Cbr3,
Ubqln4, Rorb, Cpe, Cul4a, Gdf5, Usp38, Trpc1, Zmiz2, Xrcc5, Tmem59, Slc12a6, Grid2, Grm1, Alg6, Plcd4, Slc44a3, Agtr2, Spn, Otub1, Dtx1, Atp6v1c1, Tmprss6, Nab2, Lnpep, Gatm,
Wars1, Crtc1, Cyb5d2, Itsn1, Unc45a, Sirt4, Tacstd2, Nsd3, Nono, Dlgap1, Il18rap, Znrf2, Syt7, Arsg, Nedd4l, Duox2, Ehmt2, Tmed6, Slc6a4, Hrh1, Mdh1, Morc3, Bzw2, Ttl, Uroc1,
Tbck, Kcnb2, Trib2, Krt86, Kcnn4, Fbxo9, Lama1, Myh1, Cacna1c, Wdr11, Ttbk1, Fads1, Rnf115, Arg2, Cib3, Mapt, Slc6a7, Elovl5
